Lambert-Eaton myasthenic syndrome
Homo sapiens, Enrichr library Jensen DISEASES

Set type: genes associated with a disease
Resource: http://diseases.jensenlab.org/

Genes (15):
- AGRN (agrin)
- AMPH (amphiphysin)
- ANKLE2 (ankyrin repeat and LEM domain containing 2)
- BSN (bassoon presynaptic cytomatrix protein)
- CACNB2 (calcium voltage-gated channel auxiliary subunit beta 2)
- CIMAP2 (ciliary microtubule associated protein 2)
- CNTNAP2 (contactin associated protein 2)
- ERC1 (ELKS/RAB6-interacting/CAST family member 1)
- LAMB2 (laminin subunit beta 2)
- MUSK (muscle associated receptor tyrosine kinase)
- NMT1 (N-myristoyltransferase 1)
- PCAT2 (prostate cancer associated transcript 2)
- RTL5 (retrotransposon Gag like 5)
- SOX1 (SRY-box transcription factor 1)
- SYT1 (synaptotagmin 1)
